Organism: Homo sapiens
Source: Harmonizome dataset HPO Gene-Disease Associations
Set type: phenotype
Association: gene-phenotype associations by mapping disease genes to disease phenotypes
Measurement: association by data aggregation

Genes (78):
ACTA1, AIMP1, ALG3, CHAT, CHMP1A, CHRNA1, CHRNB1, CHRND, CHRNE, CHRNG, CHST14, DHCR24, DOK7, DPM2, ERBB3, ERCC1, ERCC2, ERCC5, ERCC6, ESCO2, FAM20C, FBN2, FIG4, FKBP10, GBA1,
GBE1, GLE1, HSPG2, IBA57, ITGA6, ITGB4, KAT6B, KIF5C, KLHL41, MT-CO1, MT-CO2, MT-CO3, MT-ND1, MT-ND4, MT-ND5, MT-ND6, MT-TF, MT-TH, MT-TL1, MT-TQ, MT-TS1, MT-TS2, MT-TW, MUSK, MYBPC1,
MYH3, MYH8, NEB, PHGDH, PIEZO2, PIP5K1C, PLOD2, POMT1, POMT2, PRG4, PSAT1, PSMB8, RAPSN, SLC35A3, SLC9A6, SOX10, TNNI2, TNNT3, TPM2, TRPV4, TSEN54, UBA1, VIPAS39, VPS33B, VRK1,
VTI1A, ZC4H2, ZNF335

Gene set: congenital contracture
One or more flexion contractures (a bent joint that cannot be straightened actively or passively) that are present at birth. (Human Phenotype Ontology, HP_0002803)
Link: http://compbio.charite.de/hpoweb/showterm?id=HP:0002803
